Organism: Mus musculus
Source: Enrichr library MGI Mammalian Phenotype 2017
Set type: genes associated with a phenotype

Genes (39):
- Alkbh1 (alkB homolog 1, histone H2A dioxygenase)
- Alx4 (aristaless-like homeobox 4)
- Anxa1 (annexin A1)
- Apaf1 (apoptotic peptidase activating factor 1)
- Arid5b (AT-rich interaction domain 5B)
- Atf4 (activating transcription factor 4)
- Braf (B-Raf proto-oncogene, serine/threonine kinase)
- Disp1 (dispatched RND transporter family member 1)
- Dlx5 (distal-less homeobox 5)
- Dlx6 (distal-less homeobox 6)
- Efnb1 (ephrin B1)
- Fbln1 (fibulin 1)
- Fgfr2 (fibroblast growth factor receptor 2)
- Fgfr3 (fibroblast growth factor receptor 3)
- Foxc1 (forkhead box C1)
- Gli2 (GLI-Kruppel family member GLI2)
- Gsc (goosecoid homeobox)
- Hectd1 (HECT domain E3 ubiquitin protein ligase 1)
- Hras (Hras proto-oncogene, GTPase)
- Ifitm5 (interferon induced transmembrane protein 5)
- Lrp6 (low density lipoprotein receptor-related protein 6)
- Ltbp3 (latent transforming growth factor beta binding protein 3)
- Mks1 (MKS transition zone complex subunit 1)
- Mn1 (Mn1 proto-oncogene, transcriptional regulator)
- Msx1 (msh homeobox 1)
- Msx2 (msh homeobox 2)
- Nog (noggin)
- Pex2 (peroxisomal biogenesis factor 2)
- Ptch1 (patched 1)
- Satb2 (special AT-rich sequence binding protein 2)
- Sgpl1 (sphingosine phosphate lyase 1)
- Shh (sonic hedgehog signaling molecule)
- Six1 (sine oculis-related homeobox 1)
- Sos1 (SOS Ras/Rac guanine nucleotide exchange factor 1)
- Sp3 (trans-acting transcription factor 3)
- Tcof1 (treacle ribosome biogenesis factor 1)
- Tiparp (TCDD-inducible poly(ADP-ribose) polymerase)
- Wnt9a (WNT family member 9A)
- Zfand5 (zinc finger, AN1-type domain 5)

Gene list: MP:0000107 abnormal frontal bone morphology
